# chromatin binding (GO:0003682) (part 1 of 2)

Organism: Homo sapiens
Source: miEAA, GO Annotations indirect mature

microRNAs (2119):
hsa-let-7a-2-3p hsa-let-7a-3p hsa-let-7a-5p hsa-let-7b-3p hsa-let-7b-5p hsa-let-7c-3p hsa-let-7c-5p hsa-let-7d-5p hsa-let-7e-5p hsa-let-7f-1-3p hsa-let-7f-2-3p hsa-let-7f-5p hsa-let-7g-3p hsa-let-7g-5p hsa-let-7i-5p hsa-miR-1-3p hsa-miR-1-5p hsa-miR-100-5p hsa-miR-101-3p hsa-miR-101-5p hsa-miR-103a-2-5p hsa-miR-103a-3p hsa-miR-103b hsa-miR-105-5p hsa-miR-106a-3p
hsa-miR-106a-5p hsa-miR-106b-3p hsa-miR-106b-5p hsa-miR-107 hsa-miR-10a-3p hsa-miR-10a-5p hsa-miR-10b-3p hsa-miR-10b-5p hsa-miR-1178-5p hsa-miR-1180-3p hsa-miR-1180-5p hsa-miR-1182 hsa-miR-1184 hsa-miR-1185-1-3p hsa-miR-1185-2-3p hsa-miR-1193 hsa-miR-1197 hsa-miR-1199-5p hsa-miR-1200 hsa-miR-1203 hsa-miR-1205 hsa-miR-1206 hsa-miR-1207-3p hsa-miR-1207-5p hsa-miR-1208
hsa-miR-122-3p hsa-miR-122-5p hsa-miR-1224-3p hsa-miR-1224-5p hsa-miR-1225-3p hsa-miR-1225-5p hsa-miR-1226-3p hsa-miR-1226-5p hsa-miR-1227-3p hsa-miR-1227-5p hsa-miR-1228-3p hsa-miR-1228-5p hsa-miR-1229-3p hsa-miR-1229-5p hsa-miR-122b-3p hsa-miR-122b-5p hsa-miR-1231 hsa-miR-1233-3p hsa-miR-1233-5p hsa-miR-1234-3p hsa-miR-1236-3p hsa-miR-1237-3p hsa-miR-1237-5p hsa-miR-1238-3p hsa-miR-1238-5p
hsa-miR-124-3p hsa-miR-124-5p hsa-miR-1243 hsa-miR-1245a hsa-miR-1245b-3p hsa-miR-1246 hsa-miR-1247-3p hsa-miR-1247-5p hsa-miR-1248 hsa-miR-1249-5p hsa-miR-1250-3p hsa-miR-1250-5p hsa-miR-1251-3p hsa-miR-1251-5p hsa-miR-1252-3p hsa-miR-1252-5p hsa-miR-1253 hsa-miR-1255a hsa-miR-1255b-2-3p hsa-miR-1255b-5p hsa-miR-1256 hsa-miR-1257 hsa-miR-125a-3p hsa-miR-125a-5p hsa-miR-125b-1-3p
hsa-miR-125b-2-3p hsa-miR-125b-5p hsa-miR-126-3p hsa-miR-126-5p hsa-miR-1260a hsa-miR-1260b hsa-miR-1261 hsa-miR-1264 hsa-miR-1265 hsa-miR-1266-3p hsa-miR-1266-5p hsa-miR-1267 hsa-miR-1269a hsa-miR-1269b hsa-miR-127-3p hsa-miR-127-5p hsa-miR-1270 hsa-miR-1271-3p hsa-miR-1271-5p hsa-miR-1272 hsa-miR-1273c hsa-miR-1273h-3p hsa-miR-1273h-5p hsa-miR-1275 hsa-miR-1276
hsa-miR-1277-5p hsa-miR-1278 hsa-miR-1279 hsa-miR-128-1-5p hsa-miR-128-2-5p hsa-miR-128-3p hsa-miR-1281 hsa-miR-1283 hsa-miR-1284 hsa-miR-1285-3p hsa-miR-1285-5p hsa-miR-1286 hsa-miR-1287-3p hsa-miR-1288-3p hsa-miR-1288-5p hsa-miR-1289 hsa-miR-129-1-3p hsa-miR-129-2-3p hsa-miR-129-5p hsa-miR-1290 hsa-miR-1292-3p hsa-miR-1293 hsa-miR-1294 hsa-miR-1295a hsa-miR-1295b-5p
hsa-miR-1296-3p hsa-miR-1296-5p hsa-miR-1297 hsa-miR-1298-3p hsa-miR-1298-5p hsa-miR-1301-3p hsa-miR-1301-5p hsa-miR-1303 hsa-miR-1304-3p hsa-miR-1304-5p hsa-miR-1305 hsa-miR-1306-5p hsa-miR-1307-3p hsa-miR-130a-3p hsa-miR-130b-3p hsa-miR-130b-5p hsa-miR-132-3p hsa-miR-132-5p hsa-miR-1321 hsa-miR-1322 hsa-miR-1323 hsa-miR-1324 hsa-miR-133a-3p hsa-miR-133a-5p hsa-miR-133b
hsa-miR-134-3p hsa-miR-134-5p hsa-miR-1343-3p hsa-miR-1343-5p hsa-miR-135a-5p hsa-miR-135b-5p hsa-miR-136-3p hsa-miR-136-5p hsa-miR-137-3p hsa-miR-138-1-3p hsa-miR-138-2-3p hsa-miR-138-5p hsa-miR-139-5p hsa-miR-140-3p hsa-miR-140-5p hsa-miR-141-3p hsa-miR-141-5p hsa-miR-142-3p hsa-miR-142-5p hsa-miR-143-3p hsa-miR-143-5p hsa-miR-144-3p hsa-miR-144-5p hsa-miR-145-5p hsa-miR-1468-3p
hsa-miR-146a-5p hsa-miR-146b-3p hsa-miR-146b-5p hsa-miR-1470 hsa-miR-147a hsa-miR-147b-3p hsa-miR-148a-3p hsa-miR-148a-5p hsa-miR-148b-3p hsa-miR-148b-5p hsa-miR-149-3p hsa-miR-149-5p hsa-miR-150-3p hsa-miR-150-5p hsa-miR-151a-3p hsa-miR-151a-5p hsa-miR-151b hsa-miR-152-3p hsa-miR-152-5p hsa-miR-153-3p hsa-miR-153-5p hsa-miR-1537-5p hsa-miR-1538 hsa-miR-154-3p hsa-miR-154-5p
hsa-miR-155-3p hsa-miR-155-5p hsa-miR-1587 hsa-miR-15a-3p hsa-miR-15a-5p hsa-miR-15b-3p hsa-miR-15b-5p hsa-miR-16-1-3p hsa-miR-16-2-3p hsa-miR-16-5p hsa-miR-17-3p hsa-miR-17-5p hsa-miR-181a-2-3p hsa-miR-181a-5p hsa-miR-181b-5p hsa-miR-181c-5p hsa-miR-181d-3p hsa-miR-181d-5p hsa-miR-182-3p hsa-miR-182-5p hsa-miR-1825 hsa-miR-1827 hsa-miR-183-3p hsa-miR-183-5p hsa-miR-184
hsa-miR-185-3p hsa-miR-185-5p hsa-miR-186-3p hsa-miR-186-5p hsa-miR-187-3p hsa-miR-187-5p hsa-miR-188-3p hsa-miR-188-5p hsa-miR-18a-3p hsa-miR-18a-5p hsa-miR-18b-5p hsa-miR-1908-5p hsa-miR-1909-3p hsa-miR-190a-3p hsa-miR-191-5p hsa-miR-1910-3p hsa-miR-1910-5p hsa-miR-1911-5p hsa-miR-1912-3p hsa-miR-1913 hsa-miR-1914-3p hsa-miR-1914-5p hsa-miR-1915-3p hsa-miR-1915-5p hsa-miR-192-3p
hsa-miR-192-5p hsa-miR-193a-3p hsa-miR-193a-5p hsa-miR-193b-3p hsa-miR-193b-5p hsa-miR-194-3p hsa-miR-194-5p hsa-miR-195-3p hsa-miR-195-5p hsa-miR-196a-3p hsa-miR-196a-5p hsa-miR-196b-3p hsa-miR-196b-5p hsa-miR-197-3p hsa-miR-197-5p hsa-miR-1972 hsa-miR-1976 hsa-miR-198 hsa-miR-199a-3p hsa-miR-199a-5p hsa-miR-199b-3p hsa-miR-199b-5p hsa-miR-19a-3p hsa-miR-19a-5p hsa-miR-19b-1-5p
hsa-miR-19b-2-5p hsa-miR-19b-3p hsa-miR-200a-3p hsa-miR-200a-5p hsa-miR-200b-3p hsa-miR-200b-5p hsa-miR-200c-3p hsa-miR-202-3p hsa-miR-202-5p hsa-miR-203a-3p hsa-miR-203b-3p hsa-miR-204-3p hsa-miR-204-5p hsa-miR-205-3p hsa-miR-205-5p hsa-miR-2052 hsa-miR-2054 hsa-miR-206 hsa-miR-208a-5p hsa-miR-208b-5p hsa-miR-20a-3p hsa-miR-20a-5p hsa-miR-20b-3p hsa-miR-20b-5p hsa-miR-21-3p
hsa-miR-21-5p hsa-miR-210-3p hsa-miR-210-5p hsa-miR-211-3p hsa-miR-211-5p hsa-miR-2110 hsa-miR-2113 hsa-miR-2114-5p hsa-miR-2115-3p hsa-miR-2115-5p hsa-miR-2116-3p hsa-miR-2116-5p hsa-miR-2117 hsa-miR-212-3p hsa-miR-212-5p hsa-miR-214-3p hsa-miR-214-5p hsa-miR-215-3p hsa-miR-215-5p hsa-miR-216a-3p hsa-miR-216a-5p hsa-miR-216b-3p hsa-miR-216b-5p hsa-miR-217-5p hsa-miR-218-1-3p
hsa-miR-218-5p hsa-miR-219a-1-3p hsa-miR-219a-2-3p hsa-miR-219a-5p hsa-miR-219b-3p hsa-miR-219b-5p hsa-miR-22-3p hsa-miR-22-5p hsa-miR-221-3p hsa-miR-221-5p hsa-miR-222-3p hsa-miR-222-5p hsa-miR-223-3p hsa-miR-223-5p hsa-miR-224-5p hsa-miR-2276-3p hsa-miR-2276-5p hsa-miR-2277-3p hsa-miR-2278 hsa-miR-2355-3p hsa-miR-2355-5p hsa-miR-2392 hsa-miR-23a-3p hsa-miR-23a-5p hsa-miR-23b-3p
hsa-miR-23b-5p hsa-miR-24-3p hsa-miR-2467-3p hsa-miR-2467-5p hsa-miR-25-3p hsa-miR-25-5p hsa-miR-2681-3p hsa-miR-2681-5p hsa-miR-2682-3p hsa-miR-2682-5p hsa-miR-26a-1-3p hsa-miR-26a-2-3p hsa-miR-26a-5p hsa-miR-26b-3p hsa-miR-26b-5p hsa-miR-27a-3p hsa-miR-27a-5p hsa-miR-27b-3p hsa-miR-28-3p hsa-miR-28-5p hsa-miR-2861 hsa-miR-2909 hsa-miR-296-3p hsa-miR-296-5p hsa-miR-297
hsa-miR-298 hsa-miR-299-3p hsa-miR-299-5p hsa-miR-29a-3p hsa-miR-29b-1-5p hsa-miR-29b-2-5p hsa-miR-29b-3p hsa-miR-29c-3p hsa-miR-300 hsa-miR-301a-3p hsa-miR-301b-3p hsa-miR-302a-3p hsa-miR-302a-5p hsa-miR-302b-3p hsa-miR-302b-5p hsa-miR-302c-3p hsa-miR-302c-5p hsa-miR-302d-3p hsa-miR-302d-5p hsa-miR-302e hsa-miR-302f hsa-miR-3064-3p hsa-miR-3064-5p hsa-miR-3065-3p hsa-miR-3065-5p
hsa-miR-3074-3p hsa-miR-3074-5p hsa-miR-30a-3p hsa-miR-30a-5p hsa-miR-30b-3p hsa-miR-30b-5p hsa-miR-30c-1-3p hsa-miR-30c-2-3p hsa-miR-30c-5p hsa-miR-30d-3p hsa-miR-30d-5p hsa-miR-30e-3p hsa-miR-30e-5p hsa-miR-31-3p hsa-miR-31-5p hsa-miR-3115 hsa-miR-3116 hsa-miR-3117-3p hsa-miR-3117-5p hsa-miR-3118 hsa-miR-3119 hsa-miR-3120-3p hsa-miR-3120-5p hsa-miR-3121-3p hsa-miR-3121-5p
hsa-miR-3122 hsa-miR-3123 hsa-miR-3124-3p hsa-miR-3125 hsa-miR-3126-3p hsa-miR-3126-5p hsa-miR-3127-3p hsa-miR-3128 hsa-miR-3129-3p hsa-miR-3129-5p hsa-miR-3130-5p hsa-miR-3132 hsa-miR-3133 hsa-miR-3134 hsa-miR-3135b hsa-miR-3136-3p hsa-miR-3136-5p hsa-miR-3138 hsa-miR-3140-3p hsa-miR-3141 hsa-miR-3143 hsa-miR-3144-3p hsa-miR-3144-5p hsa-miR-3145-3p hsa-miR-3145-5p
hsa-miR-3146 hsa-miR-3147 hsa-miR-3148 hsa-miR-3149 hsa-miR-3150a-3p hsa-miR-3150b-3p hsa-miR-3151-3p hsa-miR-3152-5p hsa-miR-3153 hsa-miR-3154 hsa-miR-3155a hsa-miR-3155b hsa-miR-3156-3p hsa-miR-3156-5p hsa-miR-3157-3p hsa-miR-3157-5p hsa-miR-3158-5p hsa-miR-3160-3p hsa-miR-3160-5p hsa-miR-3161 hsa-miR-3162-3p hsa-miR-3162-5p hsa-miR-3163 hsa-miR-3164 hsa-miR-3165
hsa-miR-3166 hsa-miR-3167 hsa-miR-3170 hsa-miR-3171 hsa-miR-3173-3p hsa-miR-3173-5p hsa-miR-3174 hsa-miR-3175 hsa-miR-3176 hsa-miR-3177-5p hsa-miR-3178 hsa-miR-3179 hsa-miR-3180 hsa-miR-3180-3p hsa-miR-3180-5p hsa-miR-3181 hsa-miR-3182 hsa-miR-3183 hsa-miR-3184-3p hsa-miR-3184-5p hsa-miR-3185 hsa-miR-3186-5p hsa-miR-3187-3p hsa-miR-3187-5p hsa-miR-3188
hsa-miR-3189-3p hsa-miR-3189-5p hsa-miR-3190-3p hsa-miR-3190-5p hsa-miR-3191-3p hsa-miR-3192-3p hsa-miR-3192-5p hsa-miR-3194-3p hsa-miR-3194-5p hsa-miR-3196 hsa-miR-3198 hsa-miR-3199 hsa-miR-32-3p hsa-miR-32-5p hsa-miR-3200-3p hsa-miR-3201 hsa-miR-3202 hsa-miR-320a-3p hsa-miR-320b hsa-miR-320c hsa-miR-320d hsa-miR-320e hsa-miR-323a-3p hsa-miR-323a-5p hsa-miR-324-3p
hsa-miR-324-5p hsa-miR-325 hsa-miR-326 hsa-miR-328-3p hsa-miR-328-5p hsa-miR-329-3p hsa-miR-329-5p hsa-miR-330-3p hsa-miR-330-5p hsa-miR-331-3p hsa-miR-331-5p hsa-miR-335-3p hsa-miR-335-5p hsa-miR-337-3p hsa-miR-338-3p hsa-miR-338-5p hsa-miR-339-3p hsa-miR-339-5p hsa-miR-33a-3p hsa-miR-33a-5p hsa-miR-33b-3p hsa-miR-340-3p hsa-miR-340-5p hsa-miR-342-3p hsa-miR-342-5p
hsa-miR-345-3p hsa-miR-345-5p hsa-miR-346 hsa-miR-34a-3p hsa-miR-34a-5p hsa-miR-34b-3p hsa-miR-34b-5p hsa-miR-34c-3p hsa-miR-34c-5p hsa-miR-3529-3p hsa-miR-3529-5p hsa-miR-3606-3p hsa-miR-3609 hsa-miR-361-3p hsa-miR-361-5p hsa-miR-3611 hsa-miR-3612 hsa-miR-3613-3p hsa-miR-3613-5p hsa-miR-3614-3p hsa-miR-3614-5p hsa-miR-3615 hsa-miR-3616-3p hsa-miR-3616-5p hsa-miR-3617-3p
hsa-miR-3617-5p hsa-miR-3619-5p hsa-miR-362-3p hsa-miR-362-5p hsa-miR-3620-3p hsa-miR-3620-5p hsa-miR-3622a-3p hsa-miR-3622b-3p hsa-miR-3622b-5p hsa-miR-363-3p hsa-miR-363-5p hsa-miR-3646 hsa-miR-3648 hsa-miR-3650 hsa-miR-3651 hsa-miR-3652 hsa-miR-3654 hsa-miR-3657 hsa-miR-3658 hsa-miR-3659 hsa-miR-365a-3p hsa-miR-365a-5p hsa-miR-365b-3p hsa-miR-365b-5p hsa-miR-3660
hsa-miR-3661 hsa-miR-3662 hsa-miR-3663-3p hsa-miR-3663-5p hsa-miR-3664-3p hsa-miR-3664-5p hsa-miR-3665 hsa-miR-3666 hsa-miR-3667-3p hsa-miR-3667-5p hsa-miR-3668 hsa-miR-367-3p hsa-miR-367-5p hsa-miR-3670 hsa-miR-3671 hsa-miR-3672 hsa-miR-3674 hsa-miR-3675-3p hsa-miR-3675-5p hsa-miR-3677-5p hsa-miR-3678-3p hsa-miR-3679-3p hsa-miR-3680-3p hsa-miR-3680-5p hsa-miR-3681-3p
hsa-miR-3681-5p hsa-miR-3682-3p hsa-miR-3683 hsa-miR-3685 hsa-miR-3686 hsa-miR-3688-3p hsa-miR-3688-5p hsa-miR-3689a-3p hsa-miR-3689b-3p hsa-miR-3689c hsa-miR-3689d hsa-miR-369-3p hsa-miR-3690 hsa-miR-3691-3p hsa-miR-3691-5p hsa-miR-3692-3p hsa-miR-3692-5p hsa-miR-370-3p hsa-miR-370-5p hsa-miR-3713 hsa-miR-3714 hsa-miR-371a-3p hsa-miR-371a-5p hsa-miR-371b-3p hsa-miR-371b-5p
hsa-miR-372-3p hsa-miR-372-5p hsa-miR-373-3p hsa-miR-373-5p hsa-miR-374a-3p hsa-miR-374a-5p hsa-miR-374b-3p hsa-miR-374b-5p hsa-miR-374c-3p hsa-miR-374c-5p hsa-miR-375-3p hsa-miR-376a-2-5p hsa-miR-376a-3p hsa-miR-376a-5p hsa-miR-376b-5p hsa-miR-376c-3p hsa-miR-376c-5p hsa-miR-377-3p hsa-miR-377-5p hsa-miR-378a-3p hsa-miR-378a-5p hsa-miR-378b hsa-miR-378c hsa-miR-378d hsa-miR-378e
hsa-miR-378f hsa-miR-378g hsa-miR-378h hsa-miR-378i hsa-miR-379-3p hsa-miR-379-5p hsa-miR-380-3p hsa-miR-381-3p hsa-miR-382-3p hsa-miR-382-5p hsa-miR-383-3p hsa-miR-383-5p hsa-miR-384 hsa-miR-3908 hsa-miR-3910 hsa-miR-3911 hsa-miR-3912-3p hsa-miR-3913-5p hsa-miR-3914 hsa-miR-3916 hsa-miR-3918 hsa-miR-3919 hsa-miR-3922-3p hsa-miR-3922-5p hsa-miR-3924
hsa-miR-3925-3p hsa-miR-3925-5p hsa-miR-3926 hsa-miR-3927-3p hsa-miR-3928-3p hsa-miR-3928-5p hsa-miR-3929 hsa-miR-3934-3p hsa-miR-3934-5p hsa-miR-3936 hsa-miR-3937 hsa-miR-3938 hsa-miR-3939 hsa-miR-3940-3p hsa-miR-3941 hsa-miR-3942-3p hsa-miR-3942-5p hsa-miR-3943 hsa-miR-3944-5p hsa-miR-3945 hsa-miR-3960 hsa-miR-3973 hsa-miR-3974 hsa-miR-3975 hsa-miR-3976
hsa-miR-3978 hsa-miR-409-3p hsa-miR-409-5p hsa-miR-410-3p hsa-miR-411-3p hsa-miR-411-5p hsa-miR-412-3p hsa-miR-421 hsa-miR-422a hsa-miR-423-3p hsa-miR-423-5p hsa-miR-424-3p hsa-miR-424-5p hsa-miR-425-3p hsa-miR-425-5p hsa-miR-4251 hsa-miR-4252 hsa-miR-4254 hsa-miR-4255 hsa-miR-4256 hsa-miR-4257 hsa-miR-4259 hsa-miR-4260 hsa-miR-4261 hsa-miR-4262
hsa-miR-4263 hsa-miR-4264 hsa-miR-4265 hsa-miR-4266 hsa-miR-4267 hsa-miR-4268 hsa-miR-4269 hsa-miR-4270 hsa-miR-4271 hsa-miR-4272 hsa-miR-4274 hsa-miR-4276 hsa-miR-4277 hsa-miR-4278 hsa-miR-4279 hsa-miR-4280 hsa-miR-4282 hsa-miR-4283 hsa-miR-4284 hsa-miR-4286 hsa-miR-4287 hsa-miR-429 hsa-miR-4290 hsa-miR-4291 hsa-miR-4293
hsa-miR-4294 hsa-miR-4295 hsa-miR-4296 hsa-miR-4297 hsa-miR-4299 hsa-miR-4300 hsa-miR-4301 hsa-miR-4302 hsa-miR-4303 hsa-miR-4306 hsa-miR-4307 hsa-miR-4308 hsa-miR-4309 hsa-miR-4310 hsa-miR-4311 hsa-miR-4312 hsa-miR-4313 hsa-miR-4314 hsa-miR-4316 hsa-miR-4319 hsa-miR-432-3p hsa-miR-432-5p hsa-miR-4321 hsa-miR-4322 hsa-miR-4323
hsa-miR-4324 hsa-miR-4325 hsa-miR-4326 hsa-miR-4327 hsa-miR-4328 hsa-miR-4329 hsa-miR-433-3p hsa-miR-4330 hsa-miR-4418 hsa-miR-4421 hsa-miR-4422 hsa-miR-4423-3p hsa-miR-4423-5p hsa-miR-4424 hsa-miR-4425 hsa-miR-4426 hsa-miR-4427 hsa-miR-4428 hsa-miR-4429 hsa-miR-4430 hsa-miR-4432 hsa-miR-4433a-3p hsa-miR-4433b-3p hsa-miR-4433b-5p hsa-miR-4434
hsa-miR-4435 hsa-miR-4436a hsa-miR-4436b-3p hsa-miR-4436b-5p hsa-miR-4437 hsa-miR-4438 hsa-miR-4439 hsa-miR-4441 hsa-miR-4443 hsa-miR-4446-3p hsa-miR-4446-5p hsa-miR-4447 hsa-miR-4448 hsa-miR-4450 hsa-miR-4451 hsa-miR-4452 hsa-miR-4453 hsa-miR-4454 hsa-miR-4455 hsa-miR-4456 hsa-miR-4457 hsa-miR-4458 hsa-miR-4460 hsa-miR-4463 hsa-miR-4464
hsa-miR-4465 hsa-miR-4467 hsa-miR-4468 hsa-miR-4469 hsa-miR-4470 hsa-miR-4472 hsa-miR-4474-3p hsa-miR-4475 hsa-miR-4476 hsa-miR-4477a hsa-miR-4477b hsa-miR-4478 hsa-miR-448 hsa-miR-4480 hsa-miR-4481 hsa-miR-4482-3p hsa-miR-4482-5p hsa-miR-4483 hsa-miR-4484 hsa-miR-4485-5p hsa-miR-4486 hsa-miR-4487 hsa-miR-4488 hsa-miR-4489 hsa-miR-4490
hsa-miR-4491 hsa-miR-4492 hsa-miR-4493 hsa-miR-4495 hsa-miR-4496 hsa-miR-4498 hsa-miR-4499 hsa-miR-449a hsa-miR-449b-3p hsa-miR-449b-5p hsa-miR-449c-5p hsa-miR-4500 hsa-miR-4501 hsa-miR-4502 hsa-miR-4503 hsa-miR-4504 hsa-miR-4505 hsa-miR-4509 hsa-miR-450a-1-3p hsa-miR-450a-2-3p hsa-miR-450a-5p hsa-miR-450b-3p hsa-miR-450b-5p hsa-miR-4510 hsa-miR-4511
hsa-miR-4512 hsa-miR-4513 hsa-miR-4514 hsa-miR-4515 hsa-miR-4516 hsa-miR-4517 hsa-miR-4518 hsa-miR-4519 hsa-miR-451b hsa-miR-452-3p hsa-miR-452-5p hsa-miR-4521 hsa-miR-4522 hsa-miR-4523 hsa-miR-4524a-3p hsa-miR-4524a-5p hsa-miR-4524b-3p hsa-miR-4524b-5p hsa-miR-4525 hsa-miR-4526 hsa-miR-4527 hsa-miR-4528 hsa-miR-4529-3p hsa-miR-4529-5p hsa-miR-4531
hsa-miR-4533 hsa-miR-4534 hsa-miR-4536-3p hsa-miR-4536-5p hsa-miR-4537 hsa-miR-4538 hsa-miR-454-3p hsa-miR-454-5p hsa-miR-455-3p hsa-miR-455-5p hsa-miR-4632-5p hsa-miR-4633-5p hsa-miR-4634 hsa-miR-4635 hsa-miR-4638-3p hsa-miR-4638-5p hsa-miR-4639-3p hsa-miR-4640-3p hsa-miR-4640-5p hsa-miR-4641 hsa-miR-4642 hsa-miR-4643 hsa-miR-4644 hsa-miR-4645-3p hsa-miR-4646-3p
hsa-miR-4646-5p hsa-miR-4647 hsa-miR-4648 hsa-miR-4649-3p hsa-miR-4650-3p hsa-miR-4650-5p hsa-miR-4651 hsa-miR-4652-3p hsa-miR-4652-5p hsa-miR-4653-3p hsa-miR-4654 hsa-miR-4656 hsa-miR-4657 hsa-miR-4658 hsa-miR-4659a-3p hsa-miR-4659a-5p hsa-miR-4659b-3p hsa-miR-4659b-5p hsa-miR-466 hsa-miR-4660 hsa-miR-4661-5p hsa-miR-4662a-3p hsa-miR-4662a-5p hsa-miR-4662b hsa-miR-4663
hsa-miR-4664-5p hsa-miR-4665-5p hsa-miR-4666a-3p hsa-miR-4666a-5p hsa-miR-4666b hsa-miR-4667-3p hsa-miR-4667-5p hsa-miR-4668-3p hsa-miR-4668-5p hsa-miR-4669 hsa-miR-4670-3p hsa-miR-4670-5p hsa-miR-4671-3p hsa-miR-4671-5p hsa-miR-4672 hsa-miR-4674 hsa-miR-4675 hsa-miR-4676-3p hsa-miR-4676-5p hsa-miR-4677-3p hsa-miR-4677-5p hsa-miR-4678 hsa-miR-4679 hsa-miR-4680-3p hsa-miR-4680-5p
hsa-miR-4681 hsa-miR-4682 hsa-miR-4683 hsa-miR-4684-5p hsa-miR-4685-3p hsa-miR-4685-5p hsa-miR-4687-5p hsa-miR-4688 hsa-miR-4690-3p hsa-miR-4690-5p hsa-miR-4691-3p hsa-miR-4691-5p hsa-miR-4692 hsa-miR-4693-3p hsa-miR-4693-5p hsa-miR-4694-3p hsa-miR-4695-3p hsa-miR-4695-5p hsa-miR-4696 hsa-miR-4697-3p hsa-miR-4697-5p hsa-miR-4698 hsa-miR-4699-3p hsa-miR-4699-5p hsa-miR-4700-3p
hsa-miR-4700-5p hsa-miR-4701-5p hsa-miR-4703-5p hsa-miR-4704-3p hsa-miR-4705 hsa-miR-4706 hsa-miR-4707-3p hsa-miR-4708-3p hsa-miR-4708-5p hsa-miR-4709-3p hsa-miR-4709-5p hsa-miR-4710 hsa-miR-4711-3p hsa-miR-4711-5p hsa-miR-4712-5p hsa-miR-4713-3p hsa-miR-4713-5p hsa-miR-4714-3p hsa-miR-4714-5p hsa-miR-4715-3p hsa-miR-4715-5p hsa-miR-4716-3p hsa-miR-4716-5p hsa-miR-4717-3p hsa-miR-4717-5p
